# TFAP2C

Organism: Homo sapiens
Source: Harmonizome dataset Pathway Commons Protein-Protein Interactions
Set type: interacting protein
Association: protein-protein associations from low-throughput or high-throughput protein-protein interaction data
Measurement: association by data aggregation

transcription factor AP-2 gamma (activating enhancer binding protein 2 gamma). The protein encoded by this gene is a sequence-specific DNA-binding transcription factor involved in the activation of several developmental genes. The encoded protein can act as either a homodimer or heterodimer with other family members and is induced during retinoic acid-mediated differentiation. It plays a role in the development of the eyes, face, body wall, limbs, and neural tube. [provided by RefSeq, Jul 2008] (NCBI Entrez Gene Database, 7022)

Genes (18):
ZFAND4, ELAVL1, TP53, UBC, BRCA1, CITED4, KDM5B, NR1I2, SUMO1, KCTD1, MYC, CCNG1, CITED1, GPR22, SUMO2, UBE2I, IKBKB, CITED2

Link: http://www.ncbi.nlm.nih.gov/gene/7022
